microRNA set: C1orf74
Species: Homo sapiens
Database: miEAA, miRTarBase mature

microRNAs (1):
hsa-miR-27b-3p
